Organism: Homo sapiens
Source: CellMarker 2.0
Tissue: Synovium
Condition: normal

Marker genes (1):
- CXCR6 (C-X-C motif chemokine receptor 6): experiment (PMID 31677365)

Cell type: Tc 17 cell, Synovium
Papers: Polyfunctional, Proinflammatory, Tissue-Resident Memory Phenotype and Function of Synovial Interleukin-17A+CD8+ T Cells in Psoriatic Arthritis. Arthritis & rheumatology (Hoboken, N.J.) 2019 (PMID 31677365)
